Organism: Xenopus laevis
Source: Alliance of Genome Resources disease annotations
Evidence codes: IEA electronic annotation

Associated genes (2):
- gria1.L (glutamate receptor, ionotropic, AMPA 1 L homeolog): implicated via orthology, IEA based on GRIA1 (Hsa)
- gria1.S (glutamate receptor, ionotropic, AMPA 1 S homeolog): implicated via orthology, IEA based on GRIA1 (Hsa)

Disease: autosomal recessive intellectual developmental disorder 76
An autosomal recessive intellectual developmental disorder that has material basis in homozygous mutation in the GRIA1 gene on chromosome 5q33.
Identifier: DOID:0081235
Synonyms: Mental Retardation, Autosomal Recessive 76; MRT76
Parent terms: is a autosomal recessive intellectual developmental disorder
